Organism: Homo sapiens
Source: Human Phenotype Ontology gene annotations

Genes in whose patients this phenotype was looked for and not seen (4):
- ALB (albumin): hyperthyroxinemia, familial dysalbuminemic (OMIM:615999, 0/1)
- DMXL2 (Dmx like 2): polyendocrine-polyneuropathy syndrome (OMIM:616113, 0/3)
- EEFSEC (eukaryotic elongation factor, selenocysteine-tRNA specific): neurodevelopmental disorder with progressive spasticity and brain abnormalities (OMIM:621102, 0/4)
- TRU-TCA1-1 (tRNA-SeC (anticodon TCA) 1-1): thyroid hormone metabolism, abnormal, 3 (OMIM:620198, 0/2)

Further genes annotated to more specific terms (49):
AIRE ALMS1 CDH23 CDK4 CPE DCAF17 DUOX2 DUOXA2 FOXE1 GeneID:136932118 GLI2 GLIS3 GNAS HESX1 IGSF1 IRS4 IYD KCNJ18 LHX3 LHX4 MANF MRPS7 NKX2-1 NKX2-5 OTX2
PAX8 PDGFRB PLVAP PMM2 POU1F1 PRKAR1A PROP1 PSMB8 ROBO1 SECISBP2 SLC16A2 SLC25A36 SLC35A2 SLC5A5 SMARCAL1 SMC5 TBL1X TG THRB TPO TRHR TSHB TSHR ZRSR2

Phenotype: Abnormal circulating thyroid-stimulating hormone concentration
Any deviation from the normal amount of the thyroid-stimulating hormone (TSH), which is produced by the anterior pituitary gland and stimulates the function of the thyroid gland.
Identifier: HP:0031097
Synonyms: Abnormal circulating thyrotropin concentration; Abnormal thyrotropin level; Abnormal TSH level
Parent terms: is a Abnormal circulating hormone concentration
Child terms with annotated genes: Elevated circulating thyroid-stimulating hormone concentration (33); Decreased thyroid-stimulating hormone level (15); Inappropriately normal thyroid-stimulating hormone level (4)
